# hepaticobiliary system development

Organism: Homo sapiens
Source: Harmonizome dataset GO Biological Process Annotations 2025
Set type: biological process
Association: gene-biological process associations from curated gene annotations
Measurement: association by literature curation

Genes (24):
- ARID5B (AT-rich interaction domain 5B)
- CDK5RAP3 (CDK5 regulatory subunit associated protein 3)
- CEBPA (CCAAT enhancer binding protein alpha)
- CEBPG (CCAAT enhancer binding protein gamma)
- CITED2 (Cbp/p300 interacting transactivator with ED-rich tail 2)
- COBL (cordon-bleu WH2 repeat protein)
- GFER (growth factor, augmenter of liver regeneration)
- LSR (lipolysis stimulated lipoprotein receptor)
- NF1 (neurofibromin 1)
- NIPBL (NIPBL cohesin loading factor)
- NKX2-8 (NK2 homeobox 8)
- PCSK9 (proprotein convertase subtilisin/kexin type 9)
- PHF2 (PHD finger protein 2)
- PRKCSH (PRKCSH beta subunit of glucosidase II)
- PRKD2 (protein kinase D2)
- PROX1 (prospero homeobox 1)
- SLTM (SAFB like transcription modulator)
- TGFBR3 (transforming growth factor beta receptor 3)
- UGT1A10 (UDP glucuronosyltransferase family 1 member A10)
- UGT1A7 (UDP glucuronosyltransferase family 1 member A7)
- UGT1A8 (UDP glucuronosyltransferase family 1 member A8)
- UGT1A9 (UDP glucuronosyltransferase family 1 member A9)
- WNT4 (Wnt family member 4)
- XBP1 (X-box binding protein 1)

Link: http://amigo.geneontology.org/amigo/term/GO:0061008
